Relations of Homo sapiens GABPB1 in curated interaction databases, through Pathway Commons

GABPB1 interacts with ADGRB2 (IntAct/HPRD) [PMID 16412436]; AGR2 (IntAct) [PMID 32296183]; ATF1 (HPRD) [PMID 10585419]; ATXN1 (IntAct) [PMID 32814053]; BAIAP2L2 (BioGRID) [PMID 32296183]; CASP6 (IntAct) [PMID 32814053]; CCK (IntAct) [PMID 32814053]; CHAT (IntAct) [PMID 32814053]; CIC (IntAct/BioGRID/HPRD) [PMID 16713569]; COL26A1 (IntAct) [PMID 32814053]; CRYAA (IntAct) [PMID 32814053]; DHX16 (BioGRID) [PMID 22939629]; DNAJB1 (IntAct) [PMID 32814053]; DNALI1 (IntAct) [PMID 32814053]; E2F1 (BioGRID) [PMID 11884602]; EIF2S3 (IntAct) [PMID 32814053]; EP300 (BioGRID) [PMID 9990060]; ERN1 (IntAct) [PMID 32814053]; ESR2 (BioGRID) [PMID 29509190]; FAM90A1 (IntAct/BioGRID) [PMID 25416956]; FANCG (IntAct/BioGRID/HPRD) [PMID 16189514]; FGFR3 (IntAct) [PMID 32814053]; FHL2 (IntAct/DIP) [PMID 16624878]; FKBP1A (IntAct) [PMID 32814053]; GABPA (IntAct/BioGRID/HPRD) [PMID 9016666, 11884602, 11953439, 16412436, 22939629, 26186194 and 4 more].
GABPB1 interacts with GIPC1 (IntAct) [PMID 32814053]; GRIN2C (IntAct) [PMID 32814053]; GSN (IntAct) [PMID 32814053]; GSTP1 (IntAct/BioGRID) [PMID 26496610]; HCFC1 (IntAct/HPRD) [PMID 10675337]; HIF1AN (IntAct/DIP) [PMID 17003112]; HIP1 (IntAct) [PMID 32814053]; HNF4A (BIND) [PMID 14988562]; HSPA2 (IntAct) [PMID 32814053]; HSPA4 (BioGRID) [PMID 35831314]; IL16 (IntAct/BioGRID) [PMID 19060904, 32296183]; KAT5 (IntAct) [PMID 32814053]; KLF11 (IntAct) [PMID 32814053]; LAMP2 (IntAct) [PMID 32814053]; LMO1 (IntAct/BioGRID) [PMID 21516116, 25416956]; LMO3 (IntAct/BioGRID/HPRD) [PMID 16189514, 32814053]; LMO4 (IntAct/BioGRID) [PMID 25416956, 32296183]; MAGEB18 (IntAct/BioGRID/HPRD) [PMID 16189514, 19060904]; MED20 (IntAct/BioGRID) [PMID 32296183]; NUP58 (IntAct) [PMID 32814053]; PDE4DIP (IntAct) [PMID 21569246]; PDGFRA (IntAct) [PMID 31585087]; PDGFRB (IntAct) [PMID 31585087]; PDLIM5 (IntAct) [PMID 32814053]; PKN1 (IntAct) [PMID 32814053].
GABPB1 interacts with POGZ (IntAct/BioGRID) [PMID 25416956]; PPIA (IntAct) [PMID 32814053]; PPIB (IntAct) [PMID 32814053]; PRDX1 (BioGRID) [PMID 29339092]; PRKCA (IntAct) [PMID 32814053]; RAC1 (IntAct) [PMID 32814053]; RAN (IntAct) [PMID 24855949, 32814053]; RBM11 (IntAct/BioGRID) [PMID 25416956]; RIGI (BioGRID) [PMID 32513696]; RSPH14 (IntAct/BioGRID) [PMID 25416956]; RYBP (BioGRID/HPRD) [PMID 11953439]; SETDB1 (IntAct) [PMID 32814053]; SNRPA (IntAct/BioGRID) [PMID 25416956]; SNRPB2 (IntAct/BioGRID) [PMID 25416956]; SNRPG (IntAct) [PMID 32814053]; SNW1 (IntAct/BioGRID) [PMID 32296183]; STAM2 (IntAct) [PMID 31585087]; STIP1 (IntAct) [PMID 32814053]; TARDBP (IntAct) [PMID 32814053]; TDRD7 (IntAct/BioGRID/HPRD) [PMID 16189514, 25416956, 26186194, 28514442, 33961781]; TPD52L2 (IntAct/BioGRID) [PMID 26186194, 28514442, 33961781]; TPD52L3 (BioGRID) [PMID 33961781]; TRAF2 (IntAct/BioGRID) [PMID 21516116, 25416956, 32296183]; TRIM55 (IntAct/BioGRID) [PMID 31391242]; TRIM63 (BioGRID) [PMID 31391242].
GABPB1 interacts with TYK2 (IntAct) [PMID 31585087]; UBQLN1 (IntAct) [PMID 32814053]; UQCRC1 (IntAct) [PMID 32814053]; USO1 (IntAct/BioGRID/HPRD) [PMID 16189514]; VBP1 (IntAct) [PMID 32814053]; YAF2 (BioGRID/HPRD) [PMID 11953439]; YWHAG (IntAct) [PMID 32814053]; YY1 (BioGRID) [PMID 11953439]; ZDHHC17 (IntAct/BioGRID) [PMID 24705354].